Organism: Mus musculus
Source: MSigDB 2026.2.Mm, Mammalian Phenotype Ontology

Members (36):
Asxl1 Bmp5 Bmp7 Chrd Chtop Col2a1 Dlx5 Dlx6 Edn1 Ednra Eya1 Fgfr1 Fgfr3 Fgfrl1 Foxc1 Hoxa2 Hoxa3 Mafb Morc2a Nkx3-2 Pax9 Pbx1 Pds5b Rara Rpgrip1l
Runx2 Satb2 Sh3pxd2a Six1 Sox9 Ssr2 Tbx1 Tnfsf11 Wnt9a Zfp521 Zic3

Gene list: MP_ABNORMAL_HYOID_BONE_MORPHOLOGY
any structural anomaly of the U-shaped bone lying between the mandible and the larynx that supports the tongue muscles
Exact source: MP:0003056
